Gene list: DAOY
Species: Homo sapiens
Database: Enrichr library ARCHS4 Cell-lines
Set type: genes most highly and specifically expressed in a cell line or tissue across uniformly processed public RNA-seq samples
Resource: http://amp.pharm.mssm.edu/archs4

Genes (2395):
AASS, ABCA3, ABCB10P1, ABHD4, ABHD8, ABR, ABTB2, ABTB3, ACAT2, ACKR1, ACKR3, ACOT2, ACP5, ACSS3, ACTBL2, ACTN1, ADAM12, ADAM19, ADAM23, ADAMTS10, ADAMTS12, ADAMTS15, ADAMTS16, ADAMTS18, ADAMTS5,
ADAMTS7, ADAMTS9, ADAMTSL1, ADARB2, ADAT3, ADCY2, ADCYAP1, ADD2, ADGRA2, ADGRB2, ADGRD1, ADGRE1, ADGRG2, ADGRL2, ADGRL3, ADH5P3, ADH5P4, ADORA1, ADPRS, ADRA1B, ADSL, AFAP1, AFAP1L1, AFAP1L2, AFF2,
AFF3, AFG3L2P1, AGGF1P10, AGPAT4, AHNAK2, AHSA1, AIM2, AK8, AKAP12, AKAP3, AKR1B1P4, AKT3, ALDH16A1, ALG1L3P, ALKBH4, ALKBH7, ALX1, ALX4, AMIGO1, AMIGO2, AMPD2, AMPH, AMTN, ANGPT1, ANGPTL2,
ANK2, ANKRD20A10P, ANKRD24, ANKRD30A, ANKRD7, ANO2, ANO4, ANO5, ANPEP, ANXA6, AOAH, AP1M1, AP1S1, AP2M1, AP2S1, AP4M1, APBA1, APBA2, APBB1, APCDD1L, APOBEC3G, APOL3, AQP5, ARB2A, ARG2,
ARHGAP31, ARHGAP44, ARHGDIB, ARHGEF1, ARHGEF40, ARHGEF5, ARHGEF6, ARID1B, ARL4C, ARL9, ARMC9, ARMCX1, ARMCX2, ARNT2, ARPC1A, ARPC1B, ARSD, ARSJ, ASIC2, ASIC3, ASIC5, ASTN1, ASXL3, ATE1OSP, ATG13,
ATL1, ATOH8, ATP10A, ATP13A2, ATP5F1EP2, ATP6V0E2, ATP6V1G1P3, ATP6V1G1P6, ATP8A2, ATRNL1, ATXN1, ATXN7L2, AUTS2, B3GALNT1, B3GALT5, B3GAT1, B3GNT9, B4GALNT1, BAALC, BABAM1, BACE1, BACE2, BACH2, BAGE2, BAIAP2L2,
BARX2, BASP1, BBS9, BCAN, BCAR3, BCHE, BCL11A, BCL11B, BCL7B, BDKRB2, BEGAIN, BEND4, BEND5, BEND6, BEX1, BEX2, BEX5, BGN, BHLHE22, BHLHE41, BIN1, BMAL1, BMERB1, BMF, BMP5,
BMP7, BMPER, BNC1, BNC2, BOC, BRD3OS, BTBD6, BUD31, BZW1P1, C12orf57, C1DP2, C1orf216, C1orf94, C1QL1, C1QTNF1, C1QTNF2, C1QTNF5, C1R, C3AR1, CA3, CABS1, CACHD1, CACNA1B, CACNA1C, CACNA2D1,
CACNA2D3, CACNB3, CACNG7, CACNG8, CADM1, CADM3, CALB2, CALHM2, CALN1, CAMK1D, CAMK1G, CAMK4, CAND2, CAPG, CAPN6, CAPNS1P1, CARD11, CARD16, CARD18, CASP4, CATSPER1, CATSPERT, CAVIN3, CBLN1, CBLN2,
CBLN4, CBR3, CC2D2A, CCDC102A, CCDC106, CCDC136, CCDC140, CCDC177, CCDC181, CCDC184, CCDC185, CCDC188, CCDC33, CCDC34, CCDC8, CCDC85A, CCDC89, CCDC92, CCDC97, CCK, CCKAR, CCKBR, CCL2, CCL7, CCM2,
CCN3, CCN4, CCNA1, CCNB3, CCND2, CCNJL, CCNO, CCT6A, CD101, CD109, CD163L1, CD1D, CD24, CD24P4, CD33, CD44, CD70, CD82, CDC37, CDC42EP3, CDC42EP5, CDCA7L, CDH11, CDH13, CDH18,
CDH2, CDH20, CDH22, CDH4, CDK15, CDK20, CDK2AP2P2, CDK4, CDK5, CDK9, CDO1, CDR1, CDX1, CEACAMP5, CECR2, CEND1, CENPVL1, CENPVL3, CEP41, CES1P2, CFAP46, CFAP47, CFAP77, CFHR4, CFI,
CFL1, CFL1P3, CGAS, CGB3, CGB5, CGB7, CH25H, CHCHD2, CHCHD4P4, CHD4, CHGB, CHMP2A, CHN1, CHN2, CHRDL1, CHRFAM7A, CHRM2, CHRM3, CHRNA7, CHRNA9, CHRNB2, CHST1, CHST2, CHST4, CIB2,
CIMAP3, CLCN4, CLDN16, CLEC11A, CLIC6, CLIP2, CLIP3, CLK3P2, CLMP, CLPSL1, CLSTN2, CLSTN3, CLTA, CNFN, CNIH3, CNKSR2, CNN2, CNN2P1, CNN2P4, CNN3, CNNM1, CNP, CNPY1, CNR1, CNRIP1,
CNTN3, CNTNAP2, CNTNAP3P1, CNTNAP3P5, CNTNAP4, COL14A1, COL16A1, COL1A1, COL1A2, COL20A1, COL23A1, COL3A1, COL4A1, COL4A2, COL5A1, COL5A2, COL5A3, COL6A1, COL6A2, COL6A3, COL7A1, COL8A2, COLGALT2, COPE, COPG2,
COPS7A, CORO1B, CORO2B, COX6A1P2, COX6A2, COX7B2, COX8C, CPNE5, CPSF1P1, CPT1C, CPVL, CPXM1, CPXM2, CPZ, CREB5, CRHBP, CRIP1, CRIP2, CRISP2, CRISPLD1, CRK, CRMP1, CROCC, CROCCP1, CRTAC1,
CRYBA2, CSAG1, CSAG2, CSAG3, CSDC2, CSF2, CSMD1, CSMD2, CSPG4, CSPG4P3Y, CSPG4P4Y, CSRNP3, CSRP1, CT45A3, CT45A5, CT45A6, CT45A7, CT47A1, CT47A11, CT47A12, CT47A7, CTAG1B, CTHRC1, CTNND2, CTSF,
CTSZ, CTTNBP2, CTTNBP2NL, CTU1, CUBN, CUL7, CUL9, CUX2, CXADRP1, CXADRP3, CXCL12, CXCL14, CXXC5, CYP11A1, CYP1B1, CYP26B1, CYP26C1, CYP2A13, CYP39A1, CYP4F22, CYP4F24P, CYP4F32P, CYP4X1, CYP7B1, CYS1,
CYSLTR2, CYTL1, CYYR1, DAAM2, DAB1, DAB2IP, DACT1, DALRD3, DAPK3, DAXX, DAZ4, DAZAP2, DBN1, DBNL, DCAF4L2, DCAF8L1, DCAF8L2, DCBLD2, DCHS1, DCLK1, DCLK2, DCTN3, DDAH2, DDOST, DDR2,
DDX23, DDX49, DDX56, DEDD, DEF6, DENND2A, DENND2B, DENND2D, DGKG, DGKI, DHX15, DIABLO, DIPK1A, DIRAS2, DIRAS3, DIRC3, DISC1, DKK2, DKK3, DLGAP1, DLGAP3, DLL1, DLL3, DLX5, DLX6,
DMAC2, DMD, DMRT1, DMRT2, DMRT3, DMRTA2, DMRTC1B, DNAAF11, DNAH11, DNAH9, DNAI3, DNAJB6, DNALI1, DNER, DNLZ, DNM1, DNM3, DOC2B, DOCK10, DOCK3, DOCK4, DOK5, DPF2, DPP3P2, DPPA2,
DPPA3P1, DPPA4, DPT, DPY19L2P1, DPYD, DPYSL3, DPYSL4, DPYSL5, DRC11, DRD5P2, DSCAM, DSE, DSPP, DTX1, DTX3, DUOX2, DUOXA2, DUSP15, DUSP2, DUSP26, DUX4L26, DUX4L27, DUX4L35, DUX4L37, DUX4L46,
DUX4L50, DUX4L9, DYNC1I1, E2F3P1, EBF1, EBF2, EBF3, EBF4, EBI3, ECEL1P2, ECM1, EDARADD, EDIL3, EDN3, EDNRB, EEF1A1, EEF1A1P5, EEF1E1-BLOC1S5, EFEMP1, EFEMP2, EFNB2, EFNB3, EFS, EGFL6, EGFLAM,
EHD3, EHMT2, EIF2B2, EIF3F, EIF3FP1, EIF3G, EIF3I, EIF3K, EIF4A2P3, EIF4BP1, EIF4EP2, ELAVL4, ELFN2, ELMO1, ELOVL4, ELSPBP1, EMC10, EMILIN1, EML1, EMP1, EMX2, EN1, EN2, ENAH, ENC1,
ENG, ENHO, ENPP4, ENPP5, ENPP7P11, ENSAP2, ENTREP2, EPB41L3, EPDR1, EPHA4, EPHA5, EPHB1, EPHB2, EPHB3, EPHB6, EPHX4, EPM2A, ERAP2, ERC1, ERC2, ERCC1, ERF, ERG, ERICH3, ERICH5,
ESPNL, ESX1, ETNK2, ETS1, ETV1, ETV5, EVA1A, EVA1B, EVC, EVC2, EVI5L, EVX2, EXTL2, EYA1, EYA2, EYA4, F2RL1, FABP6, FABP7, FADS2, FAM120B, FAM131B, FAM133A, FAM162B, FAM184B,
FAM20C, FAM220BP, FAM229B, FAM32A, FAM47A, FAM50B, FAM78B, FAM90A26, FAP, FASTKD4, FBLIM1, FBLL1, FBLN2, FBN1, FBN2, FBXL21P, FBXL7, FBXO39, FBXW8, FBXW9, FCF1P6, FCGBP, FEZ1, FEZF1, FGD5,
FGD5P1, FGF11, FGF12, FGFR1, FHL1, FHL3, FHOD3, FIBCD1, FIBIN, FIBP, FILIP1L, FIS1, FKBP10, FLG, FLI1, FLNC, FLOT1, FLT3, FLT4, FLYWCH1P1, FMN1, FMNL3, FMO3, FMOD, FMR1NB,
FN1, FNDC1, FNDC4, FOXC2, FOXD1, FOXD3, FOXF1, FOXF2, FOXG1, FOXI2, FOXL1, FOXL2, FOXN4, FOXP1, FOXR2, FOXS1, FPR1, FRAS1, FRMD4A, FRMD4B, FRMD5, FRMD6, FRMPD3, FRZB, FSCB,
FSCN1, FSCN1P1, FSD1, FSTL1, FTSJ3, FUNDC2P4, FUZ, FXYD6, FZD1, FZD2, FZD8, GAB4, GABARAP, GABRA3, GABRA5, GABRB2, GABRB3, GABRQ, GABRR1, GAGE1, GAGE12J, GAGE13, GAGE2E, GAL3ST4, GALC,
GALE, GALNT10, GALNT14, GALNT8, GALR3, GAP43, GAPDHP27, GAPDHP32, GAPDHP33, GAPDHP40, GAPDHP66, GAS1, GAS2, GAS7, GATA4, GATA6, GATM, GBA1, GBGT1, GBP1, GBP2, GBP3, GBP4, GBX2, GDF5,
GDF6, GEM, GET3, GFPT2, GFRA2, GFRA3, GGT8P, GIMAP2, GIMAP5, GIMAP6, GJA1, GJB2, GLI1, GLI2, GLI3, GLIPR2, GLIS1, GLIS3, GLMP, GLP1R, GLRB, GLRXP3, GLT1D1, GLT8D2, GLUD2,
GLYATL2, GNAI2, GNAI3, GNAO1, GNB5, GNG12, GNG2, GOLGA2P10, GOLGA6L11P, GOLGA8T, GPC4, GPR137B, GPR150, GPR156, GPR161, GPR162, GPR173, GPR176, GPR27, GPR39, GPR45, GPR88, GPRASP2, GPS1, GPS2,
GPX3, GPX7, GPX8, GRAMD4P2, GRB10, GRIA4, GRID2, GRIN2A, GRM1, GRM8, GSC, GSDMD, GSDME, GSN, GSPT2, GSTM1, GSTM3, GSTM4, GSTP1, GSTZ1, GTF2F1, GTF2IP2, GTF2IP6, GTF2IP8, GTF2IRD1,
GTF2IRD2, GTF2IRD2P1, GTF3AP2, GUCY1A1, GUCY1B1, GXYLT2, GYG1P3, GYPC, GZMM, H1-4, H1-5, H2AC15, H2AC16, H2AC17, H2AC18, H2AC20, H2AC21, H2AC25, H2AC7, H2AZ2, H2BC17, H2BC2P, H2BP1, H2BP2, H3-4,
H3-7, H3C11, H3C13, H3C2, H3P4, H4C12, H4C13, H4C14, H4C2, H4C3, H4C5, H6PD, HAND1, HAND2, HAPLN1, HAPLN4, HAS2, HBP1, HCG4, HCG4P5, HCG4P7, HCRTR2, HDAC1P1, HDAC9, HECW1,
HERC2P3, HERC2P4, HERC2P5, HERC5, HEY2, HGS, HHAT, HHIPL1, HHIPL2, HIGD1AP1, HIGD1AP14, HINT2, HIVEP3, HLA-A, HLA-B, HLA-C, HLA-DPA1, HLA-DPB1, HLA-DQA2, HLA-DQB1, HLA-DRA, HLA-DRB3, HLA-DRB4, HLCS, HMCN1,
HMGA2, HMGN2P3, HMGN2P31, HMGN2P39, HMGN2P5, HMGN2P6, HMX1, HMX2, HNRNPUL1, HOMER2P1, HOMER2P2, HOMER3, HOXA1, HOXA10, HOXA11, HOXA2, HOXA3, HOXA4, HOXA5, HOXA7, HOXB13, HOXB8, HOXC10, HOXC12, HOXC13,
HOXC4, HOXD1, HOXD10, HOXD11, HOXD12, HOXD13, HOXD3, HOXD4, HOXD8, HOXD9, HPSE2, HRNR, HS3ST3A1, HSD3B1, HSD3B2, HSD3BP3, HSD3BP4, HSD3BP5, HSPB6, HSPB8, HSPBP1, HSPE1P3, HTR1F, HTR2C, HTR4,
HTR7, HTRA1, ICAM1, ID1, ID3, IDH3B, IDS, IFFO1, IFI16, IFI27L2, IFI44, IFI44L, IFIH1, IFIT2, IFIT3, IFNL1, IFNL4, IFT22, IGFBP3, IGFBP5, IGFBP6, IGFBP7, IGFBPL1, IGFN1, IGHV1-24,
IGHV1-46, IGHV1OR15-6, IGHV3-29, IGHV3-33, IGHV3-33-2, IGHV3-35, IGHV3-41, IGHV3-43, IGHV4-34, IGHV4-39, IGHV7-34-1, IGHV7-40, IGHVII-44-2, IGHVIV-44-1, IGKV1OR2-1, IGLON5, IGLV1-51, IGSF9, IGSF9B, IKBKE, IKZF1, IL11RA, IL13RA2, IL17RD, IL1RAPL1,
IL1RAPL2, IL31RA, IL32, IL4I1, IL7R, ILDR2, ILK, IMPDH1P11, ING4, INHBA, INPP5K, INSRR, INSYN2B, INTS3, IPO4, IPO9, IQCF2, IQCJ, IQCJ-SCHIP1, IQCN, IQGAP3, IQSEC3, IRF2BP1, IRX1, IRX2,
IRX4, IRX6, ISG15, ISL1, ISLR, ISY1, ITGA11, ITGA4, ITGA9, ITGB3, ITGB8, ITM2C, ITPKB, JAKMIP2, JAKMIP3, JAM3, JAZF1, JOSD2, JPH3, JPH4, JUND, KANK1, KANK2, KCNA1, KCNA2,
KCNA4, KCNA6, KCNB2, KCND1, KCNG1, KCNH1, KCNH5, KCNIP1, KCNIP3, KCNJ12, KCNJ15, KCNJ4, KCNK10, KCNK13, KCNK2, KCNK9, KCNMA1, KCNN3, KCNQ3, KCNS1, KCTD14, KCTD17, KDM5B, KDM5D, KDR,
KEAP1, KIAA0319, KIAA0408, KIAA1549L, KIF1A, KIF26B, KIF3C, KIF5C, KIRREL1, KIRREL3, KLHDC8A, KLHL29, KLHL4, KNOP1P5, KRT14, KRT75, KRTAP16-1, KSR1, KY, LAMA2, LAMA4, LAMB1, LAMP5, LAMTOR4, LANCL2,
LARGE1, LAYN, LBH, LCE5A, LDB2, LDLRAD4, LEF1, LEMD1, LEO1, LGALS1, LGALS3BP, LGR4, LGR6, LHX1, LHX2, LHX8, LHX9, LIMCH1, LIMD2, LIMK1, LINGO3, LIPG, LMCD1, LMNA, LMO4,
LMX1B, LOC102723475, LOX, LOXL1, LOXL2, LOXL3, LPAR1, LPXN, LRCH2, LRCOL1, LRFN5, LRIG3, LRRC15, LRRC17, LRRC24, LRRC47, LRRC4B, LRRN3, LRWD1, LSAMP, LSM3P3, LTBP1, LTBP2, LTBP4, LTC4S,
LUZP1, LY75, LY75-CD302, LYPD1, LYPD6, LYPD6B, LYPLA2, LYSMD2, LZTS1, MAB21L1, MAB21L2, MACROH2A2, MAF, MAGEA11, MAGEA12, MAGEA2, MAGEA2B, MAGEA3, MAGEA6, MAGEB1, MAGEB10, MAGEB16, MAGEB2, MAGEB3, MAGEC1,
MAGEC3, MAGED1, MAGED2, MAGED4, MAGED4B, MAGEH1, MAGEL2, MAL, MAML2, MAMLD1, MAN1A2P1, MAP10, MAP1A, MAP1B, MAP1LC3A, MAP2K2, MAP3K4, MAP6, MAP7D1, MAPK8IP2, MAPKAP1, MARCHF4, MARCKS, MARCKSL1, MARK1,
MATN4, MB21D2, MBD3, MBL1P, MC4R, MCAM, MCC, MCM2, MCOLN3, MCRIP1, MDFI, MDFIC, MDGA2, MDH1B, ME3, MED12L, MED15P1, MED15P6, MED15P7, MED16, MEGF10, MEGF8, MEIS2, MEIS3P2, MEOX1,
MEOX2, MEPCE, MEST, MESTP1, MEX3A, MEX3B, MEX3D, MFAP2, MFAP4, MGAT5B, MGP, MIA, MICAL1, MICAL2, MICOS10P2, MID2, MKRN9P, MKX, MLLT11, MLN, MLPH, MMP14, MMP16, MMP2, MN1,
MOCS1, MOK, MORN5, MOSPD3, MOV10, MOXD1, MRAS, MRC2, MROH2B, MRPL45P1, MRPL49P2, MRPL53, MRTFA, MS4A13, MS4A15, MSC, MSRB3, MSX1, MSX2, MSX2P1, MT1B, MT1E, MT1G, MT1M, MT1X,
MT3, MTCL3, MTCO1P12, MTCYBP13, MTND5P12, MTRNR2L1, MTRNR2L10, MTRNR2L12, MTRNR2L4, MTRNR2L6, MTRNR2L8, MTX1LP, MUL1, MVB12A, MVK, MVP, MX1, MXRA5, MXRA5Y, MXRA7, MYCN, MYG1, MYH13, MYH14, MYH2,
MYH4, MYH8, MYL6B, MYL9, MYLK, MYLK2, MYO3A, MYO5A, MYO5BP2, MYO5BP3, MYOCD, NAA11, NACAD, NALF1, NANOS2, NAP1L2, NAP1L3, NAP1L5, NAP1L6P, NAPRT, NAT14, NAT2, NAV1, NBPF13P, NBPF14,
NBPF20, NCAM1, NCF2, NCKAP5, NCSTN, NDN, NDNF, NDST3, NDUFB11P1, NDUFB7, NECAP2, NEDD9, NEFL, NEFM, NEK11, NEK2P2, NELL2, NEO1, NETO1, NEURL1B, NEURL3, NEXMIF, NF1P10, NF1P11, NF1P4,
NF1P6, NF1P7, NF1P8, NF1P9, NFASC, NFATC4, NFE2L3, NFIB, NFIX, NFKBIZ, NGB, NGF, NGRN, NHLH2, NHLRC1, NHP2, NHSL2, NID1, NID2, NKAIN1P1, NKAIN4, NKX2-1, NKX2-2, NKX2-4, NKX2-5,
NKX2-8, NKX6-1, NLGN1, NLRP1, NLRP11, NLRP3, NLRP4, NLRP5, NMUR2, NNMT, NOL4, NOP56P1, NOSIP, NOTCH2, NPAS3, NPBWR1, NPFFR2, NPPB, NPTX2, NPTXR, NPW, NPY, NR1H2, NR2E1, NRBP1,
NREP, NRG1, NRG2, NRIP3, NRK, NRN1, NRROS, NRSN2, NRXN2, NSUN5, NSUN7, NT5E, NTF3, NTM, NTN1, NTNG1, NTNG2, NTRK2, NUAK1, NUDCD3, NUDT10, NUDT11, NUDT14, NUS1P1, NXF2B,
NXN, NXPH2, NYNRIN, OAS2, OAS3, OASL, OBSL1, OCIAD2, OGDH, OGDHL, OLFM1, OLFM2, OLFM4, OLFML2A, OLFML2B, OLFML3, OLIG1, OLIG2, OPCML, OPN3, OPN4, OR10AB1P, OR10AC1, OR14K1, OR2A1,
OR2A20P, OR2A42, OR2A9P, OR2AF1P, OR2L13, OR2L2, OR2L5, OR2L6P, OR2T32P, OR2T8, OR2W3, OR2X1P, OR3A3, OR3D1P, OR4N2, OR56A3, OR6C76, OR6F1, OR7C1, OR7E102P, OR7E163P, OR7E2P, ORAI2, OSBPL10, OTOGL,
OTOS, OTP, OTX2, OVCA2, OXCT2, OXCT2P1, OXGR1, P2RX6, P2RY11, P3H1, P3H3, P3H4, P4HA2, PABPC1L2B, PABPC1P4, PACRG, PAFAH1B3, PAGE2, PAGE5, PAK3, PAK5, PALLD, PALM2AKAP2, PAMR1, PAPPA,
PARP10, PARP14, PARP9, PARVA, PARVG, PAX1, PAX2, PAX3, PAX6, PAX7, PAX9, PBX1, PBX3, PCBP4, PCDH18, PCDH8, PCDH8P1, PCDHA1, PCDHA10, PCDHA11, PCDHA12, PCDHA2, PCDHA3, PCDHA6, PCDHA7,
PCDHAC1, PCDHAC2, PCDHB10, PCDHB11, PCDHB12, PCDHB15, PCDHB16, PCDHB17P, PCDHB18P, PCDHB2, PCDHB4, PCDHB5, PCDHB6, PCDHB7, PCDHB8, PCDHGA11, PCDHGA4, PCDHGA7, PCDHGA9, PCDHGB1, PCDHGB2, PCDHGB6, PCDHGC3, PCLO, PCNX2,
PCOLCE, PCOLCE2, PCP4, PCSK1, PCSK1N, PCYT1B, PDCD2, PDCL3P5, PDE1C, PDE4B, PDE5A, PDE6B, PDGFC, PDGFRA, PDGFRB, PDLIM3, PDLIM4, PDLIM7, PDPN, PDX1, PDZD4, PDZRN3, PEF1, PEG3, PELI2,
PENK, PEPD, PEX6, PFN1, PFN2, PGAM2, PGAP4, PGLS, PGM2L1, PHB1P15, PHETA2, PHF23, PHF24, PHGDH, PHLDB1, PHLDB2, PHTF1, PIANP, PIAS4, PID1, PIK3CG, PIK3R1, PIK3R6, PIN1P1, PIP5K1P2,
PITPNM1, PITX1, PIWIL1, PJA1, PKIA, PKIB, PKIG, PKNOX2, PLA2G3, PLAAT1, PLAAT4, PLAT, PLCE1, PLEKHG1, PLEKHG4B, PLEKHO1, PLEKHS1, PLIN3, PLIN4, PLK2, PLLP, PLOD3, PLP1, PLPP1, PLPP4,
PLPP7, PLPPR4, PLXNA4, PMF1-BGLAP, PML, PMPCB, PNMA2, PNMA3, PNMA6A, PNMA8A, PNMA8B, PNPLA3, PNPLA6, PODXL2, POLD2, POLM, POLR2J4, POLR2MP1, POLRMT, POMGNT2, POPDC1, POPDC3, POSTN, POTEG, POTEM,
POU3F1, POU3F2, POU3F3, POU3F4, POU4F1, POU6F2, PPFIA2, PPFIBP1, PPIAP14, PPIAP26, PPIC, PPP1R11, PPP1R14C, PPP1R18, PPP1R2P10, PPP1R35, PPP1R3F, PPP2R1A, PPP4R3C, PRAF2, PRDM13, PRDM6, PRDX3P4, PREX2, PRICKLE1,
PRICKLE2, PRKACB, PRKCQ, PRKD1, PRKD3, PRKG1, PROX1, PRPF4, PRR5L, PRR7, PRRX1, PRSS2, PRSS23, PRSS3, PRSS50, PRUNE2, PSD2, PSMA5, PSMB1, PSMB8, PSMB9, PSMC1P1, PSMC1P2, PSMC2, PSMC4,
PSMD2, PSMD4, PSMD4P1, PSPC1P2, PTGER2, PTGER4P2, PTGER4P3, PTGFR, PTGFRN, PTHLH, PTK7, PTN, PTPN14, PTPN21, PTPN5, PTPRB, PTPRCAP, PTPRD, PTPRN2, PTPRO, PTPRS, PTRHD1, PTX3, PUM1, PURB,
PWWP3B, PXDC1, PXDN, PXK, PYCARD, QPCT, QRFP, RAB15, RAB32, RAB34, RAB39A, RAB3C, RAB7B, RABAC1, RAC2, RAI2, RAMP2, RARB, RARRES2, RARS1, RASD2, RASL11B, RASL12, RASSF10, RAX,
RBFOX1, RBM17P4, RBM23, RBM42, RBM43P1, RBMS3, RBPJL, RCAN2, RCN3, REEP1, REG1A, RELB, REM1, REXO1L6P, RFLNA, RFPL4A, RFPL4AL1, RFPL4AP1, RFTN1, RFX2, RFX8, RFXANK, RGCC, RGL1, RGS16,
RGS3, RGS4, RGS7, RGS8, RHOC, RHOJ, RIC3, RIMBP2, RIMBP3C, RIMKLA, RIMS1, RIMS4, RIN3, RIPK4, RIPPLY2, RLBP1, RNASE1, RNF144A, RNF150, RNF175, RNF180, RNF20, RNF220, RNF2P1, RNPEP,
ROPN1B, ROR1, ROR2, RORB, ROS1, RPL10AP6, RPL10L, RPL12P13, RPL12P38, RPL18P13, RPL29P19, RPL30P4, RPL30P5, RPL31P1, RPL32P14, RPL36AP53, RPL37P6, RPL5P3, RPL5P8, RPL7AP28, RPRM, RPRML, RPS14, RPS15, RPS15P5,
RPS26P21, RPS27P22, RPS28, RPS2P32, RPS4XP22, RPS5, RPS6P12, RPS7P1, RPS9, RPSAP20, RPSAP26, RPSAP41, RRAD, RRAGD, RRP36, RSAD2, RSPO4, RTCA, RTL1, RTL5, RTL8B, RTN1, RTN4R, RTP4, RUNX1T1,
RUNX2, RUNX3, RUVBL2, RXFP1, RXRG, RYR2, S100A2, S100Z, S1PR5, SALL2, SALL3, SAMD11, SAMD14, SAMD9L, SARM1, SATB1, SCAND1, SCARF2, SCEL, SCGB3A1, SCHIP1, SCN2A, SCN3A, SCN4B, SCRN1,
SCUBE3, SCX, SDC2, SDC3, SDK1, SDSL, SELENOV, SELL, SEMA3C, SEMA3D, SEMA3E, SEMA6B, SEPTIN3, SERP2, SERPINA5, SERPINH1, SERPINH1P1, SERTAD4, SESN3, SEZ6L, SFRP1, SFRP2, SFRP4, SFRP5, SFTA3,
SFXN3, SGCD, SGCZ, SGTA, SH2D7, SH3BP4, SH3PXD2B, SH3RF2, SH3RF3, SHC1, SHC3, SHISA3, SHISA4, SHISA6, SHOX2, SHROOM2, SHROOM4, SIAH1P1, SIAH3, SIGLEC15, SIGLEC22P, SIM1, SIM2, SIPA1L2, SIRPA,
SIRT6, SIX1, SIX2, SIX6, SLAIN1, SLC15A3, SLC16A11, SLC16A2, SLC17A6, SLC22A1, SLC22A14, SLC22A17, SLC24A3, SLC25A21, SLC25A6P1, SLC2A10, SLC2A12, SLC2A6, SLC35F1, SLC35F3, SLC43A3, SLC45A1, SLC4A3, SLC52A3, SLC6A10P,
SLC6A15, SLC71A1, SLC7A10, SLC7A3, SLC8A3, SLCO2A1, SLCO5A1, SLFN11, SLFN5, SLIT3, SLITRK1, SLN, SMARCA4, SMARCD3, SMO, SMUG1, SNAI2, SNAP47, SNAP91, SNAPC2, SNCA, SNCAIP, SNPH, SNRPEP4, SNRPN,
SNURF, SNX17, SNX18P14, SNX7, SOBP, SOD3, SORCS2, SOX1, SOX11, SOX2, SOX21, SOX3, SOX5P1, SP8, SPANXA1, SPANXA2, SPANXB1, SPANXC, SPANXD, SPANXN1, SPANXN5, SPARC, SPATA20P1, SPATA31D1, SPATA6,
SPHKAP, SPOCD1, SPOCK1, SPRR2F, SPSB4, SPTLC1P4, SPZ1, SRP68P1, SRP68P2, SRPX, SRPX2, SSBP3, SSBP4, SSC5D, SSPN, SSR2, SST, ST3GAL3, ST3GAL5, ST6GAL2, ST6GALNAC3, ST8SIA2, STAC, STAT4, STAT5A,
STEAP1B, STK10, STK32A, STK32B, STK38L, STMN2, STON1, STOX2, STRA6, STRIP1, STX10, SULF1, SULF2, SULT4A1, SUMF2, SUMO1P4, SURF1, SURF2, SUSD4, SUSD5, SV2A, SYCE1, SYDE1, SYK, SYN2,
SYNC, SYNDIG1, SYNJ2, SYNM, SYNPO, SYPL2, SYT11, SYT13, SYT14, SYT3, SYT9, TAF6, TAFA3, TAFA5, TAGLN, TAGLN3, TAS2R38, TAS2R43, TBC1D3, TBPL2, TBX15, TBX5, TCEA2, TCEAL2, TCEAL5,
TCF4, TCF7L1, TCHH, TCL1A, TCL1B, TCP11X1, TCP11X2, TDO2, TDRD15, TEAD2, TECPR2, TECRP1, TECTA, TEK, TENM1, TENM2, TENM3, TENM4, TENT5D, TEP1, TEX13C, TFF2, TFPI2, TFPT, TGFB1I1,
TGFB2, TGFB3, TGFBI, TGIF2LX, THAP11, THBS1, THBS2, THBS4, THOC5, THY1, TIAM1, TIE1, TIMM8BP2, TIMP2, TIMP4, TIPE3, TLE5, TLN1, TLN2, TLX1, TLX2, TLX3, TM9SF1, TMCC2, TMEM121,
TMEM132C, TMEM132D, TMEM151B, TMEM160, TMEM176A, TMEM176B, TMEM178B, TMEM179, TMEM200C, TMEM203, TMEM215, TMEM222, TMEM229B, TMEM233, TMEM248, TMEM255A, TMEM59L, TMEM92, TMEM98, TMOD1, TMPRSS11F, TMSB15A, TMX2-CTNND1, TNC, TNF,
TNFRSF14, TNFRSF18, TNFRSF19, TNFRSF4, TNFRSF6B, TNFRSF8, TNFRSF9, TNIK, TNIP1, TNP1, TNP2, TNPO3, TNS2, TNS3, TOX, TP53, TP53BP1, TP53TG3, TP53TG3C, TP53TG3E, TPBG, TPBGL, TPGS1, TPI1P2, TPM1,
TPM2, TPM4, TPPP3, TPST1, TPTE, TRAF3IP2, TRAM1L1, TRAPPC5, TRAV1-2, TRAV18, TRAV19, TRBC2, TRBV13, TREX1, TRHDE, TRIB2, TRIL, TRIM2, TRIM28, TRIM58, TRIM9, TRIML1, TRIP6, TRO, TRPA1,
TRPV4, TSC2, TSHR, TSHZ2, TSHZ3, TSPAN11, TSPAN2, TSPAN33, TSPYL3, TTC9, TTLL1, TTYH2, TUBA1A, TUBA3C, TUBA3E, TUBB2B, TUBBP5, TUFMP1, TWF2, TWIST1, TWIST2, TXLNGY, TXNP5, TYRP1, UBA7,
UBBP4, UBE2D4, UBE2L6, UBE2Q2P11, UBE2QL1, UBL7, UBQLN4P1, UBXN1, UBXN6, UCHL1, UCK1, UGT1A8, UGT3A2, ULBP2, ULBP3, ULK4P3, UNC5B, UNC5D, UPP1, URGCP, USP11, USP17L1, USP17L11, USP17L18, USP22,
USP5, USP51, USP9YP13, UST, VANGL1, VANGL2, VASH1, VASN, VAT1L, VAX1, VAX2, VCAM1, VCAN, VCP, VEGFC, VENTXP3, VGLL2, VIM, VIPAS39, VIPR1, VMO1, VOPP1, VPS37D, VPS41, VPS51,
VSIG8, VSTM2L, VTA1P1, VWA5A, VWA5B2, WBP1LP2, WDR18, WDR25, WDR3, WDR46, WDR54, WDR83OS, WFDC2, WFDC5, WFS1, WIF1, WLS, WNK3, WNT11, WNT5A, WNT5B, WSCD1, XAB2, XKR6, XYLT1,
YBX2, YIPF3, YJU2, YKT6, YPEL4, YWHAE, ZBTB12, ZCCHC18, ZDHHC1, ZEB2P1, ZFHX2, ZFHX4, ZFP36L1, ZFP42, ZFP92, ZFR2, ZFYVE1, ZFYVE26, ZIC1, ZIC3, ZIC4, ZIK1, ZMAT4, ZNF106, ZNF208,
ZNF219, ZNF229, ZNF287, ZNF3, ZNF300P1, ZNF322P1, ZNF354C, ZNF358, ZNF362, ZNF410, ZNF415, ZNF423, ZNF446, ZNF454, ZNF462, ZNF497, ZNF513, ZNF518B, ZNF521, ZNF532, ZNF536, ZNF560, ZNF579, ZNF608, ZNF610,
ZNF618, ZNF653, ZNF662, ZNF677, ZNF71, ZNF728, ZNF775, ZNF804A, ZNF815P, ZNF827, ZNF837, ZNF853, ZNF862, ZNF880, ZNHIT1, ZNHIT2, ZP4, ZSCAN23, ZSWIM5, ZYX
